Organism: Homo sapiens
Source: Harmonizome dataset Pathway Commons Protein-Protein Interactions
Set type: interacting protein
Association: protein-protein associations from low-throughput or high-throughput protein-protein interaction data
Measurement: association by data aggregation

Genes (9):
- ARIH2 (ariadne RBR E3 ubiquitin protein ligase 2)
- CWC15 (CWC15 spliceosome associated protein)
- HNF4A (hepatocyte nuclear factor 4 alpha)
- PPP1CC (protein phosphatase 1 catalytic subunit gamma)
- SGCA (sarcoglycan alpha)
- SGCB (sarcoglycan beta)
- SGCD (sarcoglycan delta)
- SGCG (sarcoglycan gamma)
- UBC (ubiquitin C)

Set: SGCE
sarcoglycan, epsilon. This gene encodes the epsilon member of the sarcoglycan family. Sarcoglycans are transmembrane proteins that are components of the dystrophin-glycoprotein complex, which link the actin cytoskeleton to the extracellular matrix. Unlike other family members which are predominantly expressed in striated muscle, the epsilon sarcoglycan is more broadly expressed. Mutations in this gene are associated with myoclonus-dystonia syndrome. This gene is imprinted, with preferential expression from the paternal allele. Alternatively spliced transcript variants encoding different isoforms have been found for this gene.[provided by RefSeq, Oct 2010] (NCBI Entrez Gene Database, 8910)
Link: http://www.ncbi.nlm.nih.gov/gene/8910
